pantothenate kinase-associated neurodegeneration
Homo sapiens, Rat Genome Database disease ontology annotations

A neurodegeneration with brain iron accumulation that has material basis in autosomal recessive inheritance of mutation in the PANK2 gene on chromosome 20p13.

Identifier: DOID:3981
Synonyms: brain iron accumulation type I syndrome; Hallervorden Spatz disease; Hallervorden Spatz syndrome; Harp Syndrome; Hypoprebetalipoproteinemia, Acanthocytosis, Retinitis Pigmentosa, and Pallidal Degeneration; juvenile-onset neuroaxonal dystrophies
Parent terms: is a autosomal recessive disease; is a neurodegeneration with brain iron accumulation; is a movement disease; is a basal ganglia disease; is a Nervous System Heredodegenerative Disorders
Evidence codes: EXP inferred from experiment; IAGP association of genotype and phenotype; IEP expression pattern

Genes annotated directly (5):
- PANK2 (pantothenate kinase 2): EXP from CTD PMID:14580665; IAGP from ClinVar; IAGP from OMIM; 35 more
- LOC130065345: IAGP from ClinVar PMID:28492532
- SNCA (synuclein alpha): IEP PMID:10934140
- SNCG (synuclein gamma): IEP PMID:10934140
- SNCB (synuclein beta): IEP PMID:10934140
